# HDR through Homologous Recombination (HRR) or Single Strand Annealing (SSA)

Organism: Homo sapiens
Source: miEAA, miRPathDB Reactome mature

microRNAs (35):
hsa-miR-6748-5p, hsa-miR-652-3p, hsa-miR-6822-3p, hsa-miR-193b-3p, hsa-miR-615-3p, hsa-miR-324-5p, hsa-miR-4745-5p, hsa-miR-760, hsa-miR-2054, hsa-miR-146a-3p, hsa-miR-766-3p, hsa-miR-34a-5p, hsa-miR-6839-3p, hsa-miR-1293, hsa-miR-4481, hsa-miR-6770-3p, hsa-miR-4766-5p, hsa-miR-4483, hsa-miR-2115-5p, hsa-miR-215-5p, hsa-miR-5693, hsa-miR-3940-5p, hsa-miR-1287-5p, hsa-miR-653-5p, hsa-miR-4507,
hsa-miR-192-5p, hsa-miR-1276, hsa-miR-4304, hsa-miR-6802-5p, hsa-miR-550b-2-5p, hsa-miR-138-5p, hsa-miR-4321, hsa-miR-8057, hsa-miR-544b, hsa-miR-1296-3p
